microRNA set: TBC1D10C
Species: Homo sapiens
Database: miEAA, NPInter precursor

microRNAs (2):
hsa-mir-148a, hsa-mir-148b
